Relations of Homo sapiens ATP6V1C2 in MSigDB transcription factor motif sets, through Pathway Commons

ATP6V1C2 has its expression controlled by JUN; TCF3.